Gene list: Myasthenia familial
Species: Homo sapiens
Database: Enrichr library Rare Diseases AutoRIF Gene Lists
Set type: genes associated with a disease
Resource: https://amp.pharm.mssm.edu/geneshot/

Genes (138):
- GABRB1 (gamma-aminobutyric acid type A receptor subunit beta1)
- MEFV (MEFV innate immunity regulator, pyrin)
- CHRNE (cholinergic receptor nicotinic epsilon subunit)
- CD28 (CD28 molecule)
- PURA (purine rich element binding protein A)
- CD244 (CD244 molecule)
- REL (REL proto-oncogene, NF-kB subunit)
- BTK (Bruton tyrosine kinase)
- FHOD3 (formin homology 2 domain containing 3)
- IL10 (interleukin 10)
- NMB (neuromedin B)
- TNFSF13B (TNF superfamily member 13b)
- RHO (rhodopsin)
- SKI (SKI proto-oncogene)
- SLA (Src like adaptor)
- RYR3 (ryanodine receptor 3)
- CHRNB1 (cholinergic receptor nicotinic beta 1 subunit)
- TNS4 (tensin 4)
- DAP (death associated protein)
- RYR2 (ryanodine receptor 2)
- TTN (titin)
- PRKN (parkin RBR E3 ubiquitin protein ligase)
- DSG3 (desmoglein 3)
- PDHA1 (pyruvate dehydrogenase E1 subunit alpha 1)
- REN (renin)
- BIRC5 (baculoviral IAP repeat containing 5)
- APC (APC regulator of Wnt signaling pathway)
- MUSK (muscle associated receptor tyrosine kinase)
- TG (thyroglobulin)
- CFTR (CF transmembrane conductance regulator)
- ALG2 (ALG2 alpha-1,3/1,6-mannosyltransferase)
- BCL2L1 (BCL2 like 1)
- BCHE (butyrylcholinesterase)
- CCL4 (C-C motif chemokine ligand 4)
- SLAMF1 (signaling lymphocytic activation molecule family member 1)
- AIRE (autoimmune regulator)
- FOXP3 (forkhead box P3)
- HLA-B (major histocompatibility complex, class I, B)
- C9orf72 (C9orf72-SMCR8 complex subunit)
- CACNA1A (calcium voltage-gated channel subunit alpha1 A)
- RELA (RELA proto-oncogene, NF-kB subunit)
- PIP (prolactin induced protein)
- CD48 (CD48 molecule)
- PML (PML nuclear body scaffold)
- CCL3 (C-C motif chemokine ligand 3)
- HLA-DRB1 (major histocompatibility complex, class II, DR beta 1)
- IFIH1 (interferon induced with helicase C domain 1)
- AK9 (adenylate kinase 9)
- POMC (proopiomelanocortin)
- TF (transferrin)
- MXD1 (MAX dimerization protein 1)
- GLA (galactosidase alpha)
- LYN (LYN proto-oncogene, Src family tyrosine kinase)
- CD4 (CD4 molecule)
- IGF1R (insulin like growth factor 1 receptor)
- RELB (RELB proto-oncogene, NF-kB subunit)
- LGALS1 (galectin 1)
- CBL (Cbl proto-oncogene)
- SOD1 (superoxide dismutase 1)
- PDCD6 (programmed cell death 6)
- KIT (KIT proto-oncogene, receptor tyrosine kinase)
- LRP4 (LDL receptor related protein 4)
- TIPE2 (TNF alpha induced protein 8 like 2)
- PNP (purine nucleoside phosphorylase)
- CHRNG (cholinergic receptor nicotinic gamma subunit)
- DOK7 (docking protein 7)
- MTM1 (myotubularin 1)
- SYK (spleen associated tyrosine kinase)
- TNFAIP8 (TNF alpha induced protein 8)
- RYR1 (ryanodine receptor 1)
- AKAP12 (A-kinase anchoring protein 12)
- SOX5 (SRY-box transcription factor 5)
- MIP (major intrinsic protein of lens fiber)
- IL18 (interleukin 18)
- C3 (complement C3)
- MOS (MOS proto-oncogene, serine/threonine kinase)
- CACNA1S (calcium voltage-gated channel subunit alpha1 S)
- LCK (LCK proto-oncogene, Src family tyrosine kinase)
- NRG2 (neuregulin 2)
- STAM (signal transducing adaptor molecule)
- SMN1 (survival of motor neuron 1, telomeric)
- CHAT (choline O-acetyltransferase)
- HLA-F (major histocompatibility complex, class I, F)
- MARS1 (methionyl-tRNA synthetase 1)
- COLQ (collagen like tail subunit of asymmetric acetylcholinesterase)
- C4A (complement C4A (Chido/Rodgers blood group))
- DMPK (DM1 protein kinase)
- TPO (thyroid peroxidase)
- F2 (coagulation factor II, thrombin)
- ACE (angiotensin I converting enzyme)
- SNRPN (small nuclear ribonucleoprotein polypeptide N)
- C2 (complement C2)
- DSP (desmoplakin)
- TLR4 (toll like receptor 4)
- CHRND (cholinergic receptor nicotinic delta subunit)
- RAPSN (receptor associated protein of the synapse)
- FYN (FYN proto-oncogene, Src family tyrosine kinase)
- TSHR (thyroid stimulating hormone receptor)
- IRF5 (interferon regulatory factor 5)
- RIOX2 (ribosomal oxygenase 2)
- MBP (myelin basic protein)
- ENOX1 (ecto-NOX disulfide-thiol exchanger 1)
- MYF5 (myogenic factor 5)
- HLA-DQB1 (major histocompatibility complex, class II, DQ beta 1)
- NFATC1 (nuclear factor of activated T cells 1)
- SACS (sacsin molecular chaperone)
- CASP3 (caspase 3)
- MAPT (microtubule associated protein tau)
- DR1 (down-regulator of transcription 1)
- TNF (tumor necrosis factor)
- SNRPF (small nuclear ribonucleoprotein polypeptide F)
- VIP (vasoactive intestinal peptide)
- TTPA (alpha tocopherol transfer protein)
- SLC18A3 (solute carrier family 18 member A3)
- AGRN (agrin)
- PKD2 (polycystin 2, transient receptor potential cation channel)
- TNFAIP3 (TNF alpha induced protein 3)
- LDLR (low density lipoprotein receptor)
- BAD (BCL2 associated agonist of cell death)
- CD180 (CD180 molecule)
- MYC (MYC proto-oncogene, bHLH transcription factor)
- FAS (Fas cell surface death receptor)
- CLEC16A (C-type lectin domain containing 16A)
- CCL2 (C-C motif chemokine ligand 2)
- SCN4A (sodium voltage-gated channel alpha subunit 4)
- SRC (SRC proto-oncogene, non-receptor tyrosine kinase)
- UTRN (utrophin)
- GFPT1 (glutamine--fructose-6-phosphate transaminase 1)
- CCR5 (C-C motif chemokine receptor 5)
- CHIA (chitinase acidic)
- BCR (BCR activator of RhoGEF and GTPase)
- IL10RB (interleukin 10 receptor subunit beta)
- AHR (aryl hydrocarbon receptor)
- GAPDH (glyceraldehyde-3-phosphate dehydrogenase)
- CA2 (carbonic anhydrase 2)
- CHRNA1 (cholinergic receptor nicotinic alpha 1 subunit)
- HLA-A (major histocompatibility complex, class I, A)
- CCR2 (C-C motif chemokine receptor 2)
